adult Akh secreting cell
Drosophila melanogaster, Alliance of Genome Resources curated wild-type expression

Peptidergic neuron that secretes the glucagon-like Adipokinetic hormone (Akh). There are approximately 23 of these cells, all found in the adult corpus cardiacum. They have projections to the crop (Lee and Park, 2004; Hadjieconomou et al., 2020).

Identifier: FBbt:00058019
Parent terms: is a adult neurosecretory neuron; is a adult gut-innervating neuron; is a Akh secreting cell; is a endocrine cell of the adult ring gland

Genes expressed here (1):
- AstC-R2 (Allatostatin C receptor 2): (adult stage, in situ reporter) PMID:35121731
